Lactose Degradation
Rattus norvegicus, SMPDB, Enrichment Map gene sets

Identifier: SMP0000457
Note: members projected from human orthologs

Genes (11):
- Atp1a1 (ATPase Na+/K+ transporting subunit alpha 1)
- Atp1a2 (ATPase Na+/K+ transporting subunit alpha 2)
- Atp1a3 (ATPase Na+/K+ transporting subunit alpha 3)
- Atp1a4 (ATPase Na+/K+ transporting subunit alpha 4)
- Atp1b1 (ATPase Na+/K+ transporting subunit beta 1)
- Atp1b2 (ATPase Na+/K+ transporting subunit beta 2)
- Atp1b3 (ATPase Na+/K+ transporting subunit beta 3)
- Fxyd2 (FXYD domain-containing ion transport regulator 2)
- Lct (lactase)
- Slc2a2 (solute carrier family 2 member 2)
- Slc5a1 (solute carrier family 5 member 1)
